syndromic microphthalmia 5
Xenopus laevis, Alliance of Genome Resources disease annotations

A syndromic microphthalmia characterized by unilateral or bilateral microphthalmia or clinical anophthalmia and variable additional features that has material basis in heterozygous mutation in the OTX2 gene on chromosome 14q22.3.

Identifier: DOID:0111806
Synonyms: ANOPHTHALMIA-MICROPHTHALMIA SYNDROME; MCOPS5; MCOPS5 RETINAL DYSTROPHY, EARLY-ONSET, WITH OR WITHOUT PITUITARY DYSFUNCTION,; OTX2-RELATED SYNDROMIC MICROPHTHALMIA; syndromic microphthalmia/anophthalmia due to OTX2 mutation; syndromic microphthalmia type 5
Parent terms: is a autosomal dominant disease; is a syndromic microphthalmia
Evidence codes: IEA electronic annotation

Associated genes (2):
- otx2.L (orthodenticle homeobox 2 L homeolog): implicated via orthology, IEA based on OTX2 (Hsa)
- otx2.S (orthodenticle homeobox 2 S homeolog): implicated via orthology, IEA based on OTX2 (Hsa)
